# tricuspid valve insufficiency

Organism: Rattus norvegicus
Source: Rat Genome Database disease ontology annotations
Evidence codes: ISO sequence orthology

A tricuspid valve disease that is characterized by failure of the heart's tricuspid valve to close properly during systole. As a result, with each heart beat, blood is pumped out from the right side of the heart in the opposite direction to normal.

Genes annotated directly (17):
- Actb (actin, beta): ISO from ClinVar
- Creld1 (CRELD disulfide isomerase 1): ISO from ClinVar PMID:25741868
- Dmd (dystrophin): ISO from ClinVar PMID:16770791
- Dync2h1 (dynein cytoplasmic 2 heavy chain 1): ISO from ClinVar PMID:19442771
- Fbn1 (fibrillin 1): ISO from ClinVar PMID:10874320
- Gata4 (GATA binding protein 4): ISO from ClinVar PMID:18055909
- Lztr1 (leucine zipper like post translational regulator 1): ISO from ClinVar PMID:25741868
- Notch2 (notch receptor 2): ISO from ClinVar PMID:25741868
- Nus1 (NUS1 dehydrodolichyl diphosphate synthase subunit): ISO from ClinVar PMID:25741868
- Ptpn11 (protein tyrosine phosphatase, non-receptor type 11): ISO from ClinVar PMID:11992261
- Rbm20 (RNA binding motif protein 20): ISO from ClinVar PMID:25741868
- Slc12a2 (solute carrier family 12 member 2): ISO from ClinVar PMID:25741868
- Snrnp200 (small nuclear ribonucleoprotein U5 subunit 200): ISO from ClinVar
- Spop (speckle type BTB/POZ protein): ISO from ClinVar PMID:25741868
- Tab2 (TGF-beta activated kinase 1/MAP3K7 binding protein 2): ISO from ClinVar PMID:25741868
- Tgfbr2 (transforming growth factor, beta receptor 2): ISO from ClinVar PMID:18781618
- Tmem70 (transmembrane protein 70): ISO from ClinVar PMID:17576681

Identifier: DOID:4080
Synonyms: tricuspid incompetence; tricuspid regurgitation; tricuspid valve incompetence; tricuspid valve regurgitation
Parent terms: is a tricuspid valve disease
